Organism: Saccharomyces cerevisiae S288C
Source: Alliance of Genome Resources disease annotations
Evidence codes: IEA electronic annotation

Associated genes (1):
- TAF14 (TATA-binding protein-associated factor TAF14): implicated via orthology, IEA based on YEATS2 (Hsa)

Disease: familial adult myoclonic epilepsy 4
A familial adult myoclonic epilepsy that has material basis in heterozygous mutation in the YEATS2 gene on chromosome 3q27.1.
Identifier: DOID:0111693
Synonyms: FAME4; familial cortical myoclonic tremor and epilepsy 4; familial cortical myoclonic tremor with epilepsy 4; FCMTE4; YEATS2-RELATED CONDITION
Parent terms: is a autosomal dominant disease; is a familial adult myoclonic epilepsy
